Disease: autosomal recessive dyskeratosis congenita 2
Species: Homo sapiens
Database: Alliance of Genome Resources disease annotations
Description: A dyskeratosis congenita that has material basis in an autosomal recessive mutation of the NOLA2 gene on chromosome 5q35.3.
Identifier: DOID:0070017
Synonyms: DKCB2; NHP2-RELATED CONDITION
Parent terms: is a Autosomal Recessive Dyskeratosis Congenita
Evidence codes: IAGP association of genotype and phenotype

Associated genes (1):
- NHP2 (NHP2 ribonucleoprotein): implicated, IAGP
